# gga-miR-133c-5p

Organism: Gallus gallus
Source: miRDB v6.0
Method: targets predicted by MirTarget, scored from 50 to 100; a score above 80 is most likely real

Predicted targets, score 80 to 90 (34):
- GLE1 (GLE1 RNA export mediator)
- FAM13A (family with sequence similarity 13 member A)
- TPR (translocated promoter region, nuclear basket protein)
- TMEM144 (transmembrane protein 144)
- RAPGEF5 (Rap guanine nucleotide exchange factor 5)
- FEM1C (fem-1 homolog C)
- SCML2 (Scm polycomb group protein like 2)
- LGMN (legumain)
- SLC25A32 (solute carrier family 25 member 32)
- GPRC6A (G protein-coupled receptor class C group 6 member A)
- RPRD1B (regulation of nuclear pre-mRNA domain containing 1B)
- DOK7 (docking protein 7)
- OLFM1 (olfactomedin 1)
- ANKIB1 (ankyrin repeat and IBR domain containing 1)
- ZEB1 (zinc finger E-box binding homeobox 1)
- HACE1 (HECT domain and ankyrin repeat containing E3 ubiquitin protein ligase 1)
- SERINC5 (serine incorporator 5)
- SH2D6 (SH2 domain containing 6)
- TATDN1 (TatD DNase domain containing 1)
- SAT1 (spermidine/spermine N1-acetyltransferase 1)
- FGL1B (fibrinogen like 1B)
- STX16 (syntaxin 16)
- ZNF831 (zinc finger protein 831)
- OPA1 (OPA1, mitochondrial dynamin like GTPase)
- DNAJC19 (DnaJ heat shock protein family (Hsp40) member C19)
- NOVA1 (NOVA alternative splicing regulator 1)
- QDPR (quinoid dihydropteridine reductase)
- MGEA5 (meningioma expressed antigen 5 (hyaluronidase))
- FBXL17 (F-box and leucine rich repeat protein 17)
- EPC2 (enhancer of polycomb homolog 2)
- RPAP1 (RNA polymerase II associated protein 1)
- MARK1 (microtubule affinity regulating kinase 1)
- TBC1D32 (TBC1 domain family member 32)
- PPAT (phosphoribosyl pyrophosphate amidotransferase)

Predicted targets, score 90 to 100 (7):
- ARID2 (AT-rich interaction domain 2)
- CHM (CHM, Rab escort protein 1)
- KLHDC7A (kelch domain containing 7A)
- METAP1 (methionyl aminopeptidase 1)
- PPP1R14C (protein phosphatase 1 regulatory inhibitor subunit 14C)
- TAFA1 (TAFA chemokine like family member 1)
- TFDP2 (transcription factor Dp-2)

Transcript models since retired from RefSeq, score 80 or more (34):
XM_015284940, XM_015291398, XM_015284939, XM_015278261, XM_015283899, XM_015293257, XM_015293255, XM_004940501, XM_015283900, XM_004940505, XM_015281305, XM_004937316, XM_003642059, XM_004940502, XM_015286809, XM_015293256, XM_015284941, XM_015293258, XM_015296546, XM_015290596, XM_015296545, XM_015276882, XM_015284942, XM_015286808, XM_004940500,
XM_015275998, XM_015290680, XM_015284937, XM_004940506, XM_015285640, XM_015284938, XM_004940510, XM_420471, XM_015291396
